Organism: Homo sapiens
Source: Harmonizome dataset CCLE Cell Line Gene CNV Profiles
Set type: cell line
Association: gene-cell line associations by copy number variation of gene across cell lines
Measurement: copy number variation by microarray

High copy number (813):
COL6A5, ASTE1, ATP2C1, COL6A6, PIK3R4, MRPL3, SNORA58, NUDT16, NUDT16L2P, LOC339874, NEK11, ABTB1, PODXL2, MCM2, TPRA1, DCBLD2, LOC100507389, PAQR9, LOC100289361, SLC9A9-AS1, U2SURP, CHST2, TRPC1, PLS1, PCOLCE2,
DNAJB8, DNAJB8-AS1, LOC90246, GATA2, SEC61A1, CFAP92, RAB7A, RHO, H1-8, LOC653712, ACAD9, RPN1, GP9, LINC01565, EEFSEC, EFCC1, EFCAB12, MGLL, RAB43, SNORA7B, MBD4, H1-10-AS1, TRH, KBTBD12, H1-10,
CNBP, COPG1, HMCES, RPL32P3, ISY1, IFT122, ISY1-RAB43, PLXND1, TMCC1-DT, TMCC1, RUVBL1, FAM86HP, MIR4796, RNF7, GRK7, ATP1B3, XRN1, PLXNA1, ATR, MIR548I1, ACKR4, TOPBP1, CDV3, SRPRB, TF,
BFSP2, NPHP3, UBA5, NPHP3-AS1, ACAD11, NPHP3-ACAD11, DNAJC13, ACP3, SUCLG2, RPRD1A, LSAMP, GOLGA6L6, ICA1L, GOLGA8CP, GK5, C3orf36, RAB6B, SNX4, OSBPL11, TFDP2, GAP43, MIR3134, TIGIT, MIR568, MIR4272,
TAFA4, PCSK5, ZBTB20-AS1, MAGI1-AS1, LRIG1, MAGI1, KBTBD8, MIR5092, HEG1, ZNF148, SLC12A8, ANAPC13, KY, CEP63, PLEKHG1, COL6A4P2, LINC00698, HERC2P3, EPHB1, TAFA1, ADAMTS9, SLCO2A1, FEZF2, CEP15, ADAMTS9-AS2,
ATXN7, LINC00994, PRICKLE2-AS1, PSMD6-AS2, THOC7, C3orf49, PRICKLE2-AS2, PRICKLE2-AS3, CADPS, PSMD6, TRIM42, SNTN, ZBTB20, MIR4788, AMOTL2, LCE1D, SLC25A26, PRICKLE2, RASA2, SYNPR-AS1, SYNPR, ZBTB38, RYK, EEF1DP3, THSD4,
CLSTN2, KANSL1-AS1, KANSL1, C1QTNF9, TRIM64, SGCG, SACS, LINC00327, EXOSC8, ALG5, CSNK1A1L, SUPT20H, SPATA13-AS1, MIR2276, SPATA13, LINC02915, RFXAP, C1QTNF9B, PCOTH, MIPEP, CCNA1, SERTM1, TNFRSF19, TSLIG3B, SPRED1,
RASGRP1, LINC02694, JMJD7, PLA2G4B, JMJD7-PLA2G4B, SUGT1P3, WBP4, SMAD9, AMER2, TPTE2P1, NUDT15, SUCLA2, ITM2B, RB1-DT, MAB21L1, LINC00457, SIAH3, ERICH6B, CBY2, LINC00563, LCP1, RUBCNL, RNU6-66P, CPB2, CPB2-AS1,
PABPC3, TPT1, SNORA31, KCTD4, SLC25A30, LINC00330, TPT1-AS1, COG3, PARP4, SOHLH2, SPART-AS1, SPART, DCLK1, GJB6, MTRF1, MIR5006, NAA16, OR7E37P, RGCC, VWA8-AS1, KBTBD7, VWA8, AKAP11, TNFSF11, KBTBD6,
ZC3H13, MICU2, ZDHHC20, SKA3, PLA2G4D, SAP18, MRPL57, PLA2G4E, SHISA2, RNF6, MIPEPP3, CDK8, HTR2A, LINC00366, GTF2F2, MIR4310, MAPKBP1, EHD4, NUTM2A-AS1, ELF1, LINC00424, RNU6-67P, ATP12A, ESD, FGF9,
KNSTRN, PHGR1, DISP2, CPAP, GPR176, CCDC9B, MED4, MED4-AS1, MIR320D1, ANKRD63, NBEA, SRP14, EIF2AK4, TRPC4, POSTN, MRPL42P5, TMCO5A, RPUSD2, MIR621, FAM216B, SLC25A15, MRPS31, LACC1, CCDC122, NHLRC3,
LINC00547, LHFPL6, LINC00571, UFM1, NRAD1, SMIM2-IT1, GPALPP1, NUFIP1, LINC01193, TSC22D1-AS1, LINC00462, RCBTB2, SLC46A3, GJA3, GJB2, MIR4305, COG6, BASP1P1, GPR12, WASF3, ITPKA, DGKH, LATS2, RNU6-64P, MIR627,
TMEM87A, IVD, CHST14, BAHD1, LTK, TYRO3, MIR626, XPO4, MGA, SPTBN5, CYSLTR2, RNF17, MTMR6, SERP2, PAK6-AS1, BUB1B, PAK6, BMF, OIP5, OIP5-AS1, CHP1, GTF3A, MTIF3, TSC22D1, PROSER1,
PLCB2, NDUFAF1, NUSAP1, TPTE2P5, EXD1, STOML3, ENOX1, ZAR1L, N4BP2L1, LINC00548, LINC00332, FREM2, MICOS10P1, N4BP2L2-IT2, EBPL, N4BP2L2, KPNA3, RCBTB1, MIR5007, SETDB2, CAB39L, MLNR, UBR1, CDADC1, CDAN1,
TTBK2, DLG1-AS1, MIR4797, ARL11, GSX1, SLC7A1, POLR1D, NUP58, LRRC57, HAUS2, RASL11A, LNX2, SNORD102, SNORA27, RPL21, MTUS2-AS1, MIR1297, CCDC70, MIR4703, TPTE2P6, LPAR6, TMEM272, DHRS12, WDFY2, POMP,
PSPC1, PHF11, LINC00558, CNMD, SUGT1, OLFM4, RTF1, EEF1AKMT1, MIR4499, FNDC3A, SENP5, PAK2, CEP19, MELTF-AS1, PIGX, GANC, CAPN3, VPS39, PLA2G4F, RFC3, RPAP1, ST13P4, MPHOSPH8, THBS1, MEDAG,
TEX26-AS1, LINC00398, SRP14-DT, CTAGE10P, BRCA2, FOXO1, MIR759, PCDH8, MAPDA, ZSCAN29, TGM5, TGM7, EPB42, LCMT2, TMEM62, CCNDBP1, LINC00869, PDS5B, UBL3, TUBGCP4, SNAP23, DLEU7, DLEU7-AS1, RNASEH2B-AS1, SPRYD7,
BDH1, USP12, CSNK1A1P1, ZNF106, STARD9, H2BC18, PCYT1A, LINC00885, DYNLT2B, TM4SF19-DYNLT2B, TM4SF19, SLC51A, PAN3-AS1, ZDHHC19, LINC00598, PAN3, URAD, FLT1, FYTTD1, HNRNPA1L2, CCDC169-SOHLH2, CCDC169, ZMYM2, BLOC1S6, RNF168,
UBXN7, SMCO1, WDR53, MELTF, CDX2, VPS36, CKAP2, MIR3613, KCNRG, THSD1, TRIM13, DLEU1, HSPH1, NRROS, PDX1, NCBP2AS2, NCBP2, PIGZ, EIF3J-DT, EIF3J, CTDSPL2, MIR16-1, MIR15A, NF1P2, IL17D,
IFT88, LINC00423, KL, STARD13-AS, RNU6-76P, DUOXA2, DUOX1, DUOXA1, GJD2, SHF, ELL3, FAM124A, DPH6-DT, MIR4510, KATNBL1, EPSTI1, LINC00426, LINC00544, LINC00297, KATNAL1, TP53BP1, CRYL1, COXFA4L3, MIR147B, SLC30A4,
LOC145845, HMGN2P46, KNL1, LRCH3, MIR1282, MFAP1, SERF2, SERINC4, SERF2-C15ORF63, HYPK, SERPINE3, MIR5693, TERB2, MIR922, UTP14C, ALG11, FSIP1, HMGB1, USPL1, RNU6-78P, RAD51-AS1, RXFP2, C15orf62, RMDN3, DNAJC17,
GCHFR, RNU6-71P, ATP5F1EP2, RPL35A, MTUS2, PATL2, B2M, SLC28A2, SPG11, GOLM2, PDIA3, ZFYVE19, EMC7, PGBD4, MIR211, MTMR10, FAN1, CCDC32, NOP10, LPCAT4, NUTM1, EMC4, SLC12A6, MEIS2, MAP1A,
RNASEH2B, ATP7B, AVEN, CHRM5, RUBCN, PIN4P1, KLF13, UBE3A, GATM, AFG2B, LOC283710, INTS6, WDR76, MRPS31P5, TRPM1, TMCO5B, GUCY1B2, GOLGA6L7, NSMCE3, FLT3, ALOX5AP, RAD51, DLEU2, MIR3942, LRRC37A,
TRIM69, LMLN, CATSPER2P1, ANP32AP1, ATP8A2, ZNF770, AQR, LOC100289656, DMRTA1, PPP1R14D, PDCD6IPP2, SQOR, RB1, ACTC1, TMEM108, HERC2P10, CDIN1, SNORD115-45, SNORD115-47, SNORD115-44, SNORD115-42, OR7E156P, OTUD7A, SNORD115-48, TUBA3C,
RNU6-52P, WHAMMP2, ZMYM5, SNORD115-41, SNORD115-40, NEK3, NEK5, LINC00442, DRC9, INO80, GREM1, LINC00421, ARL17B, ANKRD26P3, TEX26, RHOV, DLL4, PRR20E, PRR20B, PRR20C, PRR20D, PRR20A, HERC2, MIR4715, SNORD115-1,
ANKRD18DP, FRMD5, GOLGA8B, SNORD115-23, SNORD115-38, SNORD115-22, SNORD115-28, SNORD115-26, PWAR4, SNORD115-20, SNORD115-35, SNORD115-25, SNORD115-37, SNORD115-24, SNORD115-33, SNORD115-34, SNORD115-30, SNORD115-39, SNORD115-17, SNORD115-16, SNORD115-27, SNORD115-14, SNORD115-13, SNORD115-18, SNORD115-19,
STARD13, BCL6, LOC100131635, SHQ1, TJP1, SPINT1, VPS18, ANKRD20A9P, CHAC1, ENTREP2, ROBO1, GABRA5, SNORD115-2, PWAR1, SNHG14, ATP10A, FAM86DP, LINC00929, SNORD115-15, SNORD115-21, SNORD115-32, SNORD115-31, PCDH17, OCA2, SCG5,
APBA2, DUOX2, PCDH20, SNORD116-7, SNORD116-5, SNORD116-2, SNORD116-8, SNORD116-6, SNORD116-22, SNORD116-27, SNORD116-24, SNORD116-21, SNORD116-11, SNORD116-12, SNORD116-18, SNORD116-23, SNORD116-28, SNORD116-29, SNORD116-13, SNORD116-20, SNORD116-17, SNORD116-14, SNORD116-19, SNORD116-10, SNORD116-25,
SNORD116-15, SNORD116-16, SNORD116-26, SNORD116-9, SNORD116-3, SNORD116-4, SNORD116-1, SNORD107, PWAR5, SNORD64, SNORD108, PWARSN, NDUFAF4P1, COPS2, MIR4716, B3GLCT, PTPRG-AS1, FMN1, DIAPH3-AS1, DIAPH3-AS2, DIAPH3, TNK2, ARL17A, RPS4Y2, GABRB3,
EIF1AY, TTTY10, PPIP5K1, TDRD3, MIR3169, NPAP1, TPTE2, SECISBP2L, SNURF, DPH6, RBMY2FP, TTTY5, LOC100128714, SLC12A1, MIR3136, TMF1, FAM185A, RBMY2EP, TTTY13, FGF12, FRY, CTXN2, FBN1, PWRN1, HERC2P9,
FBXO45, LINC01239, MAGEL2, UBA3, EOGT, FRMD4B, CROCC, EID1, CEP152, SHC4, CNTN3, SLC24A5, MYEF2, DUT, SNORD115-3, SNORD115-4, SNORD115-6, SNORD115-7, SNORD115-8, LRCH1, SNORD115-36, SNORD115-43, SNORD115-11, SNORD115-29, SNORD115-10,
NDN, LMOD3, ARL6IP5, GALK2, SNRPN, BCORP1, TXLNGY, KDM5D, SNORD115-9, SNORD115-5, SNORD115-12, TTTY14, ISL2, FGF7, MIR1266, GNB5, MIR5009, RSL24D1, DTWD1, UTY, GABRG3, BCL2L10, PIERCE2, TEX9, TFRC,
USP9Y, DDX3Y, SNORD109A, SNORD109B, MIR628, MYO5C, MKRN3, MIR4508, PIK3CA, DLG1, FAM227B, MNS1, GYG2P1

Low copy number (53):
- LOC728730
- SYNE4 (spectrin repeat containing nuclear envelope family member 4)
- PLCL1 (phospholipase C like 1 (inactive))
- MAP4K3 (mitogen-activated protein kinase kinase kinase kinase 3)
- TEX2 (testis expressed 2)
- VPS37C (VPS37C subunit of ESCRT-I)
- GFPT2 (glutamine--fructose-6-phosphate transaminase 2)
- ARSB (arylsulfatase B)
- SMUG1 (single-strand-selective monofunctional uracil-DNA glycosylase 1)
- MIR3123 (microRNA 3123)
- EIF5AL1 (eukaryotic translation initiation factor 5A like 1)
- C8A (complement C8 alpha chain)
- PDE8B (phosphodiesterase 8B)
- DNAJC24 (DnaJ heat shock protein family (Hsp40) member C24)
- PIP (prolactin induced protein)
- TAS2R39 (taste 2 receptor member 39)
- SRRM4 (serine/arginine repetitive matrix 4)
- UNC5D (unc-5 netrin receptor D)
- LINC01088 (long independently transcribed non-coding RNA 1088)
- FBXL7 (F-box and leucine rich repeat protein 7)
- KCNH5 (potassium voltage-gated channel subfamily H member 5)
- SPOCK1 (SPARC (osteonectin), cwcv and kazal like domains proteoglycan 1)
- CD2AP (CD2 associated protein)
- TEAD1 (TEA domain transcription factor 1)
- MGST2 (microsomal glutathione S-transferase 2)
- LOC283922
- HS1BP3 (HCLS1 binding protein 3)
- LINC01310 (long independently transcribed non-coding RNA 1310)
- ATG10 (autophagy related 10)
- ZFHX3 (zinc finger homeobox 3)
- ASTN2 (astrotactin 2)
- OSBPL10 (oxysterol binding protein like 10)
- CLEC18B (C-type lectin domain family 18 member B)
- ERBB4 (erb-b2 receptor tyrosine kinase 4)
- RMND5A (required for meiotic nuclear division 5 homolog A)
- RNF103-CHMP3 (RNF103-CHMP3 readthrough)
- RGS7 (regulator of G protein signaling 7)
- STK32B (serine/threonine kinase 32B)
- ITPR1 (inositol 1,4,5-trisphosphate receptor type 1)
- LIPK (lipase family member K)
- ACOT1 (acyl-CoA thioesterase 1)
- ADCY8 (adenylate cyclase 8)
- LOC729737 (uncharacterized LOC729737)
- CTDSPL (CTD small phosphatase like)
- LOC390705 (protein phosphatase 2 regulatory subunit B''beta pseudogene)
- PDPR (pyruvate dehydrogenase phosphatase regulatory subunit)
- RHD (Rh blood group D antigen)
- IGSF9B (immunoglobulin superfamily member 9B)
- VIRMA (vir like m6A methyltransferase associated)
- FGFR1 (fibroblast growth factor receptor 1)
- SLC25A21 (solute carrier family 25 member 21)
- NBPF14 (NBPF member 14)
- DHRS4L2 (dehydrogenase/reductase 4 like 2)

Gene list: COLO800
